# DEPDC1B human tf ARCHS4 coexpression

Organism: Homo sapiens
Source: Enrichr library ARCHS4 TFs Coexp
Set type: genes whose expression correlates most with the named gene across public RNA-seq samples
Resource: http://amp.pharm.mssm.edu/archs4

Genes (299):
MCM3 KIF4A PAICS TRIM71 CDC25A RBPMS2 MCM10 SGO2 TCP1 MIS18A KIF20A NCAPD2 CDKN3 ZFP42 HSPD1 PARP1 BUB3 MGME1 TSR1 CRIPTO SGO1 FEN1 SPDL1 DSCC1 EEF1E1
MAD2L1 RBMX DIAPH3 VRK1 NUP37 CDC123 TUBA1B HMGB2 KIF14 PCLAF EIF4E BUB1 ZWINT PRDX3 CENPF FBXO5 SNRPA1 PARPBP CKS1B DKC1 POC1A ESCO2 SLC16A1 STIL GMNN
SRSF10 ABHD12B PTTG1 BORA CHEK1 NANOG CKS2 CDCA5 CDC25C GINS2 NASP TOP2A PPIL1 TMPO PSAT1 LDHB DEPDC1 SET HMMR CDCA3 KNSTRN LSM12 IDH1 CKAP5 HNRNPR
WDR12 KNTC1 CCNF TTK RUMY2 BLM TPX2 CKAP2 PCNA DCAF13 ANP32E KIF15 PSMB5 GMPS RAD54B SPAG5 BCAT1 DTL RAD51AP1 UBE2C KIF2C DPPA4 TIMCC NR6A1 DCP2
PRPF40A ORC1 CPSF3 TROAP CENPA CDCA8 NDC1 HNRNPA1 SINHCAF CENPE SNRPG EXO1 GTSE1 WDHD1 DNAJC9 HSP90AB1 SACK1D SRP9 CCDC138 C18orf54 TARS1 FANCI AK4 CTPS1 HMGB1
SRSF3 CNMD RP11-240B13.2 SEPHS1 PAK1IP1 VRTN L1TD1 ANKRD18CP RAN ABCE1 HNRNPA2B1 PTGES3 LYPLA1 SNRPD1 ATIC SLC7A3 SRSF7 CSE1L KPNA2 OIP5 PA2G4 CLSPN NUP54 NCAPG2 MCM4
GINS1 PLK4 PSIP1 RUMY4 RFC4 SYNCRIP USP44 SAE1 IPO5 TIMELESS HNRNPF RRM2 DHFR KIF20B CIP2A PSRC1 XRCC6 ACTL6A AURKA KIF11 ECT2 LIN9 SUPT16H ERCC6L BIRC5
NONO RAD54L AURKB CBX5 SLC39A10 MASTL RFC3 XRCC5 CDK1 BRCA2 SMC4 CDC6 CCT6A MCM6 CCT3 BARD1 UBE2T PPAT ZIC2 PSMA3 PRIM1 TRIM59 KIF18A IARS1 HHLA1
KNOP1 CCT4 NPM1 NME1 SUMO2 ARL6IP1 TERF1 ARHGAP11A NEK2 CENPU PSMD14 RNASEH2A ILF2 CCNB2 PLK1 ZNF146 TMEM97 SSB TMX1 MTHFD2 SMC3 NUSAP1 RPL39L CENPQ IGF2BP1
HMGB3 CDC7 KIF22 PSMA2 ARHGAP19 ZWILCH CDC20 NAE1 CDCA2 CCT8 PIMREG TUBB PBK CENPK RUVBL1 MIS18BP1 G2E3 HAT1 BUB1B LIN28A CCNA2 PSMA4 DEK HAUS1 CCT5
RUMY1 SNRNP40 NUF2 MSH2 ADH5 HDAC2 HJURP HNRNPC PHC1 CENPN SMARCC1 NCAPG MKI67 SKA3 RRM1 NDC80 NCAPH GART SALL4 MCM7 MND1 DLGAP5 EXOSC8 CCT2 CKAP2L
SERBP1 JADE1 FANCD2 SUMO1 GGCT H2AZ1 HELLS RACGAP1 DBF4 KIF23 PRR11 SMC2 MRPL3 G3BP1 CENPO ASPM ESPL1 DDIAS CHEK2 MELK POLR3G C4orf46 IGF2BP3 LSM3
